12610208-Figure1-2
Homo sapiens, Harmonizome dataset GeneSigDB Published Gene Signatures

Study: PMID:12610208
Link: http://genesigdb.org/genesigdb/signaturedetail.jsp?signatureId=12610208-Figure1-2
Set type: PubMedID
Association: gene-PubMedID associations by PubMedID of publication reporting gene signature
Measurement: association by data aggregation

Genes (27):
ADGRL3, AFDN, ARHGEF7, CASP8AP2, CEPT1, DLEU2, EHD1, EP300, EVI5, FGFR1OP2, FKBP8, FTCD, HPS5, HUWE1, MDM2, METAP2, NAP1L1, OCIAD1, PPHLN1, PRPF6, SLC38A2, SRSF11, SVIL, SYNCRIP, TNFRSF10B,
TNPO2, ZNF83
